Obsessive-Compulsive Disorder
Homo sapiens, DisGeNET, all sources

UMLS: C0028768
Class: Mental or Behavioral Dysfunction

Score 0.3 or more (6):
SLC6A4, HTR2A, HOXB8, SLITRK5, CCKBR, HTR1D

Score 0.1 to 0.3 (10):
- BDNF (brain derived neurotrophic factor)
- COMT (catechol-O-methyltransferase)
- POU1F1 (POU class 1 homeobox 1)
- NECTIN1 (nectin cell adhesion molecule 1)
- SLC1A1 (solute carrier family 1 member 1)
- CARMIL1 (capping protein regulator and myosin 1 linker 1)
- ADCK1 (aarF domain containing kinase 1)
- GPR135 (G protein-coupled receptor 135)
- TAFA2 (TAFA chemokine like family member 2)
- LINC02395 (long independently transcribed non-coding RNA 2395)

Score below 0.1, mostly text-mined (159):
MAOA, DRD4, TNF, DLGAP3, HTR1B, TPH2, GRIN2B, SGCE, SLITRK1, DRD2, HTR2C, LRP2, OXTR, SLC6A3, OLIG2, MCF2L, OPN1SW, CDH2, DRD3, GRIK2, HTR3A, NTRK3, LOC110806262, ABO, ACACA,
TSPO, CYP2C19, CYP2D6, ELK3, GAD2, GRN, GRM5, HTT, IL6, KRT7, MOG, PBX1, TAL1, TYMS, BMS1, ARFGEF1, TPSG1, PYCARD, SCLY, EBPL, STIN2-VNTR, ACTB, ACAN, AQP6, CACNA1C,
CCT6A, CDH9, CLA3, CNR1, COX8A, CUX1, CYP19A1, DLG4, DNASE1L3, DRD1, TOR1A, EFNA5, EPHB2, ERCC2, ESR1, ESR2, FCGR3A, FCGR3B, FGFR3, FKBP5, FOS, AFF2, GABBR1, GABRG2, GAPDH,
GATA3, GCH1, GDNF, GJB2, GRIA3, GRIK3, GTS, HLA-DRB1, HTR1A, HTR2B, IFNG, IGF1, IGKC, IL1A, IL1B, CXCL8, IL17A, KIF22, LCT, LMX1A, LTBP3, MAP6, MECP2, MEIS2, MTHFR,
NFKBIL1, NOS1, NPY, NTF3, NTRK2, OMD, OPRM1, P2RX7, PDE4D, PGC, MAPK1, RYR3, SCN3A, CCL2, SLC1A2, SLC1A3, SLC18A1, SLC22A3, SPARC, SRI, SRM, THAS, TXN, UCP2, TRRAP,
DGKD, HTR3B, DLGAP1, PDLIM7, PPIG, NOS1AP, SETD1A, HCN4, ARFGEF2, AKAP13, GOLGA8A, KDM4C, PRDX5, CNTNAP2, DNM3, CHPT1, DHDDS, PPP1R9B, DISP1, BTBD9, OLIG1, RBM45, OR2AG1, HTR3C, ARID2,
SPRED2, HTR3D, C9orf72, HTR3E, NPSR1, PHOBS, BDNF-AS, MIR485, NPS
